microRNA set: spindle pole centrosome
Species: Mus musculus
Database: miEAA, miRPathDB GO Cellular component mature

microRNAs (2):
- mmu-miR-206-3p
- mmu-miR-222-3p
